# insulinoma

Organism: Homo sapiens
Source: Harmonizome dataset GeneRIF Biological Term Annotations
Set type: biological term
Association: gene-biological term associations from literature-supported statements describing functions of genes
Measurement: association by literature curation

A benign tumor of the PANCREATIC BETA CELLS. Insulinoma secretes excess INSULIN resulting in HYPOGLYCEMIA.. A usually benign, well circumscribed neoplasm arising from the beta cells of the pancreas. Patients exhibit symptoms related to hypoglycemia due to inappropriate secretion of insulin. (Experimental Factor Ontology, EFO_0000549)

Genes (22):
CACNA1C, CACNA1D, CD40, CD40LG, CDKAL1, EPCAM, GAD2, GCG, GLP1R, HSD11B1, HSD11B2, IGFBP3, INS, LANCL2, LEP, MAFA, MEN1, PDX1, PIK3CG, PTPRN, PTPRS, SLC30A8
